# GLYR1

Organism: Homo sapiens
Source: Enrichr library BioPlex 2017
Set type: proteins that physically interact with the named protein or belong to its complex
Resource: http://bioplex.hms.harvard.edu/

Genes (37):
- PDGFB (platelet derived growth factor subunit B)
- ZNF2 (zinc finger protein 2)
- DGCR8 (DGCR8 microprocessor complex subunit)
- ECM1 (extracellular matrix protein 1)
- FGF8 (fibroblast growth factor 8)
- NPM1 (nucleophosmin 1)
- CAPNS2 (calpain small subunit 2)
- RBM34 (RNA binding motif protein 34)
- CDX1 (caudal type homeobox 1)
- MAGEA1 (MAGE family member A1)
- GPATCH4 (G-patch domain containing 4 (gene/pseudogene))
- PRR11 (proline rich 11)
- RPL8 (ribosomal protein L8)
- KDM1B (lysine demethylase 1B)
- H1-4 (H1.4 linker histone, cluster member)
- FNTB (farnesyltransferase, CAAX box, subunit beta)
- RPL37A (ribosomal protein L37a)
- RBM4 (RNA binding motif protein 4)
- SERPINA12 (serpin family A member 12)
- ILF2 (interleukin enhancer binding factor 2)
- RPL28 (ribosomal protein L28)
- KNOP1 (lysine rich nucleolar protein 1)
- RSBN1 (round spermatid basic protein 1)
- PLEKHO1 (pleckstrin homology domain containing O1)
- PRDM5 (PR/SET domain 5)
- WDR46 (WD repeat domain 46)
- RPL18A (ribosomal protein L18a)
- CNBP (CCHC-type zinc finger nucleic acid binding protein)
- PPAN (peter pan homolog)
- MACROH2A2 (macroH2A.2 histone)
- NOP53 (NOP53 ribosome biogenesis factor)
- ZCRB1 (zinc finger CCHC-type and RNA binding motif containing 1)
- RRS1 (regulator of ribosome synthesis 1)
- ZC3HAV1 (zinc finger CCCH-type containing, antiviral 1)
- RPL30 (ribosomal protein L30)
- RRP8 (ribosomal RNA processing 8)
- STAU1 (staufen double-stranded RNA binding protein 1)
